Set: subbrachial nucleus, caudal part
Species: Mus musculus (genes given as human orthologs)
Database: Harmonizome dataset Allen Brain Atlas Adult Mouse Brain Tissue Gene Expression Profiles
Set type: tissue
Association: gene-tissue associations by differential expression of gene across tissues
Measurement: gene expression by in situ hybridization

High expression (1011):
DPYS, STK33, GRPEL2, PPAT, TMEM216, CALCRL, PDCD2L, IL2RA, UNKL, PHAF1, WNT3A, RPE65, HP, SLC30A1, ZNF580, UBE2L6, RUMY1, ILDR1, GATA6, BLZF1, SNX4, C15orf40, SUSD5, ZNF35, ST3GAL6,
MICALL2, COMTD1, PFN4, SLC16A3, VSTM4, COMMD1, CLEC4M, ART1, COPG1, PARP10, BNC2, NT5C2, EGFL8, EDN1, ATR, C1orf185, AP1M2, EIF3L, NUP160, PCCA, NEU4, FBXW5, RHBDL2, OLFML3, DMRT3,
IL18R1, POP7, INKA1, BCAS1, ATP2C1, LTBP4, AAMDC, DYNLT5, SERPINB7, TAS2R42, SPATA21, GPR15, PPIF, NFYC, EEPD1, KIZ, NR2E3, UTP11, MAD2L1BP, ZNF711, SEMA3D, TRNAU1AP, ABO, GATAD2A, TMEM240,
RPS27L, CFL2, LCN2, DCAF6, MMS22L, NEMP2, SERPINB13, BARX1, TXNDC16, NID1, ARSI, IL24, KPNA4, KATNA1, GNA12, TXK, NID2, ZC3H7B, CD14, ZNF627, PRKAG3, LTO1, GLYAT, RNASE12, MFNG,
OR10S1, JMY, SH2D1A, MYL9, ALDH1A2, GASK1B, ANGPTL3, PPA2, ANKRD16, PTH2R, MBTD1, HK3, CCR8, APOC4, SUPT5H, TERF2IP, POLQ, MMP10, TMEM64, RLIG1, THOC1, TTC21B, CLPSL2, CSAD, SLC6A20,
C4orf36, XAF1, NUP42, OXLD1, MGAT4C, NOTCH3, OR4D5, OVCA2, SPINT1, TNFRSF18, CATSPERD, PRF1, FAM180A, COP1, TBX19, ZFP36, MEGF6, OR1M1, RPL37, RHOH, BFSP1, DPY19L4, S100A1, LOC102723899, MGP,
FOXR2, LYG1, SDR39U1, LIMS2, RNASE9, MICB, SDHAF2, NIPA2, IRX4, GGN, SYPL2, GRP, GFOD2, LILRA5, UBL4B, DRAXIN, SLC3A1, C11orf97, OTUD6A, TMEM126B, TSPYL4, CKMT2, CENPU, RAB20, SPIC,
CFAP119, FNTB, TREM1, UBE4A, PTF1A, TRAPPC6A, MBD5, LIPM, MRPL44, ABCC1, BMP5, FGD4, SEMA3F, ASB1, MYF6, COLEC12, TRMT44, NXNL2, CFAP74, CNOT6, FITM1, TIRAP, HIPK4, COXFA4L3, SLC6A12,
ZNF317, CCDC158, GLI2, CPB2, PLD4, NKAIN3, MRGPRX1, MUC5B, PIGN, LY6G6D, SLAIN2, UGT1A4, TMEM232, DESI2, GRK6, ZPLD1, PAX5, SOCS4, CD3D, PCDHGC4, PDE3B, ACKR5, PLCH1, ADAM20, CBLN2,
GBP6, UBTD1, AP1G2, ZNF174, FGF5, CAD, NUDT14, ZNF691, CYTH4, OSER1, SEPTIN14, RNASEH2B, TUBGCP4, RAD54L2, MYO1F, PARP12, NXT2, PHGDH, LCP2, HDAC2, BMP2, ZFYVE19, PCGF3, RNF135, ARHGAP30,
ELL3, UVSSA, ITGB7, PRG2, NR6A1, SKAP1, SLC38A11, WNT5B, PHEX, RWDD4, HAUS3, SLC6A13, SYCP1, LRRC19, MED1, C1orf56, GRN, PARP14, CENATAC, IFI16, FCMR, SPAG4, NRL, STMND1, WIPI1,
ACTRT3, HPGD, CARD11, UBAP1, HEPH, FCGRT, LRRC56, TRIML1, POFUT4, KRT79, PIDD1, ABHD15, LCN12, RAD51D, TRIM71, TLL1, KRT76, GPC5, RNASE11, IAPP, NCBP3, PRMT7, HERPUD1, UBXN2A, LOC152586,
RPP40, UNC45B, DESI1, THBS2, C1QC, RTL4, TTPA, CFAP276, AMN, FOXD1, KCTD18, ABT1, STYXL2, GNG5, MCM5, CLDN17, SYNGR4, SGK2, LRMDA, FAT4, FAM89A, PROS1, SHBG, GAL3ST4, GK5,
C8orf76, DMRT1, CAPRIN2, BLOC1S4, CTSE, TMEM150B, OR8H1, NR1H3, TSGA10IP, RBM48, GDF2, ZSWIM2, SLC22A8, KIF4A, CST8, CXCR5, FIGNL1, GXYLT1, CHST11, PDXP, COL4A6, RAB39A, FREY1, STOML3, YWHAB,
ACE2, LAS1L, GLB1L2, RAD9B, F13B, OR7A17, POLD1, C5orf46, IER5L, GRAMD2A, CRNKL1, PIP4P2, GANAB, BOLL, TAF3, CSF2RA, CHRNA7, DHRS1, AQP8, CMTM2, SLC26A11, MUM1, SMG7, TMEM82, PEAR1,
FBXL9P, MCUR1, CDK1, ABCA1, OR5I1, OR13A1, SUZ12, EFCAB9, PCYT1A, SLC25A53, TCERG1, LMNB1, RBM41, GBP5, STAT5A, WRN, ZNRF2, STX19, FAM221A, DCLRE1C, MRO, VEGFA, CCDC27, HIGD1C, LIMK1,
CDC14B, PRDM6, SMPDL3B, PNMA3, UPP1, CHST6, GATA4, SPATA46, KHNYN, PJVK, MOCS3, LRWD1, HDAC10, TBATA, BCL2L15, CDCA5, SDS, CD300A, ZNF524, DOCK5, PSMD6, FBXO24, KNL1, AIRIM, COL1A1,
PCED1B, TGFB1, ADAMTS7, NUFIP2, GRTP1, MYOCD, ATP13A5, CNTNAP1, ERH, TNS3, TRIM68, COL13A1, P3H2, CDH19, MAGEE2, PASK, NUPR2, DCHS1, WDSUB1, DNAH8, OR13D1, C1orf52, C6orf118, SPINT4, AMPD1,
ARMH3, NEDD1, SSTR5, JHY, VSIG2, APBA1, RBAK, MEX3A, LRIF1, CYP4F22, FAM167B, ZNF778, ZNF780B, TBXA2R, FBXO47, GFPT2, TIFA, C1orf162, APBB1IP, NINJ2, CHAT, CRELD2, CCN5, LOC100129520, PAIP1,
UGT3A1, B4GALT2, MPPED2, TEAD2, MRRF, C8orf74, SRGAP1, IL12RB2, CFH, CREB1, GPR141, RNF151, CCDC121, WDR11, BTBD6, RBP2, YWHAZ, RAB21, ZNF282, RPP25, HTR2C, VWF, ANKRD2, RALBP1, AHNAK,
OPALIN, HPSE, RALGDS, IFI35, LOXL4, WIPF1, MTR, PIAS2, ZMAT1, TMEM101, RAB44, FGF12, BMP4, TMEM267, GPX5, PPP1R21, RASIP1, ABCC6, XPA, RRP9, TKFC, CRISPLD1, FBXW9, RPS14, SPG7,
UGT1A1, PHF7, MGAT3, ITK, DENND1C, GLOD4, KCNMB2, GJB6, GRAP, TBC1D12, PAQR5, GJA5, ZNF692, IGHMBP2, SLC19A1, F8, SLC13A3, ARHGAP28, MBD4, SLC27A3, TNFRSF1A, CTF1, CIC, ARRDC5, NUDT17,
CES3, TCIM, ZNF518B, CCDC14, MMP21, CATSPERG, ANTXR2, SYTL3, PRX, ITM2A, SLC12A5, C16orf78, JRKL, TMEM221, PEX12, ZNF567, ZNF334, ZFHX4, ARK2N, SPECC1, KIRREL3, SLC16A13, CEP128, ENG, KPLCE,
SPTA1, CYSRT1, LIPK, ACSF3, AQP5, UBD, KIRREL1, ELK4, SMYD4, OR6F1, SP6, HGF, ADGRE5, RIPOR3, ZNF583, TRAM1, FCRL1, NDC80, KCTD19, C6orf120, CCDC51, BPGM, IL33R, GAMT, ABCA9,
CYP3A7, PHF10, IRF7, ADGRD1, ACSM5, OR10P1, RHPN2, NCBP1, SLC35D3, SELENBP1, CCP110, RSBN1L, STBD1, ASPM, GTPBP10, ANGPTL2, LRRIQ3, SLC43A1, ALOX12, SSTR3, TMPRSS11D, NEUROD4, PRSS58, RBPJL, IRX3,
PCDHGA6, AIFM1, ACER2, UBAC1, DECR1, ECM1, SMIM1, LRRC39, C2CD3, NMI, FLI1, ALDOB, ZC4H2, TOMM40L, BRCA1, SERPINH1, CEL, UNC13C, HLA-DQA1, GSTM4, OR3A3, TSC1, PQBP1, PTHLH, RBM18,
BCLAF1, IFITM5, MAD2L1, NCF4, SDHAF3, TRIM7, PSMB5, NRN1L, PLAT, PLAG1, NHLRC2, PIGW, LRCOL1, SAMD4A, CD36, ITGB2, TNNI2, ZBTB6, USP18, MAD2L2, CTR9, OR52I2, BDH2, ANKRD9, ARMC2,
C15orf61, ALDOA, TAAR9, PNN, SLC30A8, KIAA0825, RPL7, BCHE, PLXDC2, CLCF1, IFNG, B3GNT4, BST1, DTYMK, ZMIZ1, NTAN1, CNBD2, CSRP3, SLC12A7, BRD10, ADAMTSL1, MMP8, PCDHA6, OR51F2, GCM1,
NEK4, MORC4, ZBTB12, ZIC3, IKZF4, ARHGEF6, CFAP184, HAL, TEX12, ITGB3BP, CBY1, NYNRIN, MAGEA10, GAB3, CPSF2, LAMP2, DHX57, POLR2C, CFAP20DC, TRIP11, PTPRU, IL38, ANKRD26, CTSF, AZI2,
POU3F2, CLDN14, CCR7, REEP3, GLP2R, NEURL3, CPA4, AP2M1, EVI2A, FANCC, KLHDC7A, VSIG10L, ACADVL, KLB, CUL2, CSHL1, JMJD6, POLR2D, TRIM8, ZNF639, ZNF397, UCP1, NSMCE2, PIERCE2, ECSCR,
CHRNE, GZMK, ZDHHC16, LRP5, NSF, VGLL1, SNX24, LGSN, NUDT2, DTNA, ARRDC3, LRP4, AHRR, B3GNT8, LBR, TPPP2, ST6GALNAC4, GPR108, VPREB3, MET, SPAM1, ABCB7, EMILIN1, CYB5D2, SPARC,
NMNAT1, TEX13A, TSPAN8, HES3, RFC2, NINL, NADK2, KIAA1614, PDSS2, SPATA19, NOP58, POU3F4, ZNF496, SLC25A26, ZDHHC3, SIX3, CIP2A, WAC, RMP64, ARMC12, GSTM5, OR11A1, COX10, ALDH7A1, SF3B4,
EDNRA, C11orf86, BLOC1S5, ITGA11, CLIC4, ACAP1, SPIDR, PXMP4, UGDH, DOCK2, EFEMP1, RASL12, LAMC2, TIMD4, PCDHGB3, GART, LSM12, GGCT, BLNK, CCDC82, C5, FXYD3, TLE6, PAX3, DDX4,
HS1BP3, BLM, KIRREL2, SH3BP2, IFNGR1, NLRC5, RHOBTB1, OR7C2, SLCO2A1, BEST1, TMEM91, CHRM2, ANXA2, AEBP1, COL1A2, ITIH2, ZSCAN29, RPL21, TRIM6-TRIM34, CCDC166, DMRTB1, MLLT6, PCDHB15, SLC16A11, TRABD,
SLC9A4, TEX56P, LRRC10B, PGM5, HDX, LRIG3, METAP2, SLC27A5, FHIP2A, RAB33A, PGD, MAPT, A4GNT, ANKRD23, ADGRF4, MAB21L4, ABCA12, ROM1, REG1B, PGK2, CPA2, SLC46A3, PRDM9, ITGB1, RGMB,
ACBD6, SCLY, KIF27, ABCA6, RPAIN, SMO, SPACA7, TMEM67, GCNT2, NEK2, MYO1C, OLIG1, PALM3, TYW1, SGK1, MEOX1, SLC16A9, FNDC8, MMP27, FKBP10, DIAPH3, GSAP, NIPAL1, ENPP1, FAAP24,
CIMIP6, APOBEC4, MZT1, KANK3, VTN, ARHGEF39, RMI1, KEL, MYOC, PTGDS, TEX36, MRC2, APOA2, OAS3, PFKFB1, CLVS2, FAP, TKTL2, TIFAB, VPS18, LDAF1, ARMC3, TINAGL1, NQO2, SF3A3,
PRORP, CAVIN1, TAS2R31, ARHGAP5, STX18, HERC2, CTRC, TCHHL1, KLRD1, SMNDC1, TATDN2, RPS19, TMEM174, MCOLN3, IL1RN, SPNS3, GTPBP3, GZMA, FGF6, ADAMTS2, APEX1, PLEK2, EXOSC10, MICOS10, KCTD13,
FLAD1, KRTCAP3, ZFHX3, C1orf50, LYPD6B, TSC22D2, IRGM, ZFP41, DPP3, TACC3, SERPIND1, CA3, CAPS2, UPK1A, EIF2B1, GIGYF2, TRIM42, MOS, PDGFRA, AIP, CDCP1, UNC45A, DUS2, RNF40, CTSC,
ANKIB1, NELFB, TRAPPC3, IHH, LRP1, GABRA1, SPINDOC, FMO3, TREX2, OR6K2, C7, MYNN, COX17, L3MBTL1, EEF1AKMT1, METTL16, RASSF8, LARP7, ADGRA3, BTG2, SCARF1, THAP4, TSPO2, CLEC12B, LTBP1,
TOX, GLI3, HNRNPM, HUS1, CA9, CCR1, CPXM2, SIX1, NFKB1, SLC25A18, COPS7B

Low expression (582):
RBKS, CTBS, RHBDD1, MRPS23, DLGAP5, AMER3, MATCAP1, SPATA31G1, THNSL2, LRRC8D, SYK, ARPC2, MOSPD2, SULT1C2, PRLHR, SH3PXD2A, PLSCR4, EIF2S1, OSM, GUCY1B1, ASB14, TGS1, RIPK3, COLEC10, FRRS1L,
MCTS1, WDPCP, SSU72, MIER2, WNT16, CMPK1, UTP25, CAPN3, DNAH9, OR4N5, SAXO1, SLFNL1, LENEP, APEX2, CCNL1, VHL, ACVR1, MORN1, CCDC97, PPP1R2, BICC1, NAGK, LGR5, HMGXB3, BRIP1,
DEPDC7, ATOH8, LSM1, SLC24A5, AARSD1, FAM81B, MIER3, ADAMTS18, PTGS2, DNAL1, NFAM1, NPY2R, BRME1, NDUFA7, KCNMB4, CAPSL, FSD2, FAM117A, OR51I1, EBPL, KRTCAP2, SOCS3, IL36A, FAM170A, CEP55,
RAPSN, SLC10A1, ADAMTS6, PRAP1, E2F7, IFT140, MGAM, MRPS25, MREG, DNHD1, KRT14, PAK1IP1, TMED3, COL2A1, GPR6, ITFG2, PSMD13, GIMAP4, EXOC7, OBSCN, SRD5A3, SMIM23, SPMAP2, COL20A1, ENTPD5,
MED12, SLC22A3, FDXR, APOM, STK3, ONECUT2, RPL30, CCDC178, TLX2, AAR2, ALKBH1, TIGD3, SMG8, TMEM247, PCBD2, CIMIP5, NR2C2AP, SLC35D2, DDX47, ARMCX5, NOTUM, FREM1, HOXA2, CASC3, TM7SF2,
NCF2, ZNF560, TNN, PCSK5, NHLH1, RETREG1, PARP4, H1-2, CCDC122, GCNT1, PLAAT5, CDC14A, NCOR1, FILIP1, RPL35, NAB2, LYPD3, ZDHHC1, CLK2, HOXB1, TMEM209, XIRP2, ABHD12B, TPH1, PROK2,
ANAPC13, HMBS, SRL, BRCA2, FABP3, ASIC5, CYP2U1, MED10, RABGAP1L, DPH7, GNG10, C16orf86, ANKRD61, CYB561D2, XRRA1, MXD3, EME1, LAX1, DUSP9, MALSU1, C22orf23, TRPM5, TMEM204, KRT17, PRPF18,
TMEM114, PCDHB1, DNAH6, ABHD17C, DYDC1, PIGF, MSH5, SCN7A, GPRIN2, TRIM24, DRAM1, AMBRA1, MSH4, LIMD1, ADAMTS17, OTULINL, TMEM121, TRPM1, KRT84, SMARCA4, OR1S1, DNAJB4, ARHGAP10, TOP3A, LEMD3,
SRR, RB1CC1, TCFL5, BATF2, VMA22, SAT2, DNAJB7, IRF8, KLHL15, PHF8, LRRC30, SPECC1L, PID1, LIN7C, ATF6, ROCK1, SPRR1A, SLC17A2, CIMIP2B, ACTBL2, RIIAD1, ZNF799, METTL5, EPS8L1, DUSP14,
VEPH1, NUDT7, PATL2, BARX2, PPP1R13B, ETFDH, SLC24A4, TMEM273, CFTR, BSX, ARL6, NAPA, SNRPB2, RRM2, FCN1, TRIM27, PPP1R3F, CXCL16, FZD7, FAM53A, HDAC4, CCDC8, AIF1L, RIDA, TADA2B,
BRI3, BIRC5, CCDC57, POLR2A, MYRIP, ZNF146, COPZ1, MFSD11, BTBD1, TMTC1, CCDC185, PXYLP1, GPR180, ZNF628, KCNQ5, IL6, DERL3, GPHA2, ZC2HC1B, APOBR, PLA2G2F, ENGASE, ZNF511, FOSL1, MOV10L1,
RD3, BBOX1, AADACL4, LY6G6C, INTS12, TTC29, PLXNA2, TMC4, FOXJ3, MISO1, FAM117B, TMEM38B, PIWIL2, KLKB1, LYZL6, PRKCA, SNX31, POPDC2, PCLAF, TOR1A, TMEM62, TMEM117, LMLN, INHBA, RAB4B,
PREX1, LSM10, PURG, RALA, BCL3, PPCDC, IBSP, METTL9, PXMP2, PPP1R15B, CYP24A1, TEX261, KRT82, ATG7, CRYBG2, ALDH1A3, PDCD6, PRKAB1, RAB5C, SLC31A1, PHOX2A, TPGS1, CEPT1, RIOX2, LPCAT1,
FAM76A, AASS, ADAT2, GALC, TMC3, HOXC13, NRM, HYPK, DNAJC14, BDP1, CXCR1, BBS5, TMTC2, UBE2U, KREMEN1, MIEN1, DDX21, RGS20, PPIL6, ACTL6A, RANBP6, LMF1, USO1, NUDT13, LOC100130301,
REC114, IFT27, SLC5A9, MNX1, UCK1, OSTM1, CDC20, SLC25A31, DNAJC3, CFAP299, LRRC46, LIN52, CENPN, TEFM, CRYBA2, THADA, NT5DC1, SRBD1, GINS1, TMEM54, CEP57L1, HSD17B10, CEP295NL, TEX264, MOSPD1,
APLF, ZNF277, LRRD1, RAVER1, PSORS1C2, RNF38, ISM1, PLA2G4F, ELMOD2, CDKL1, LOC728763, LSM3, AHSG, SHPK, SLPI, ADORA3, ESYT2, DACH2, AP1AR, ARMH1, DND1, PYROXD2, FANCI, UCP2, ADGRF5,
HEY1, CCDC38, METTL23, AAAS, IGLON5, EIF2B4, FNDC7, LRRC57, ZNF260, UFL1, GNS, ART4, RPS17, HPSE2, DHDH, PKP1, OR4K1, CABLES1, GALNT2, STAT4, GOLGB1, SARAF, ANKRD39, TBC1D23, ZMYM2,
EEF1E1, C20orf96, PCDHB5, PDPN, STX11, PGLYRP3, TRARG1, ZC3H12B, GALNTL5, STK11IP, MCM4, YBX1, LARS2, SELP, FHAD1, PEX26, PPFIA1, EMC6, JAM2, SPRY2, FKBP11, DRC10, EHMT1, HMCN1, BYSL,
ARK2C, TRUB1, UTP14A, LVRN, CFAP43, PCDHGB6, SPCS2, WDCP, POC1A, RNF19B, USP53, NANOG, PRDM5, NEU1, DMBT1, P2RY6, C10orf90, CCDC71L, GSTM2, SLC61A1, CSPP1, TOX4, ATXN7L2, CHRNA2, CIMAP1D,
NOPCHAP1, LIPN, AVIL, RPA2, SLC35C1, RMND5B, CASK, PITPNM3, GALNT4, NSUN6, PTPN1, BABAM2, PIERCE1, USP49, KIF12, ZBTB2, KNOP1, CTDP1, BRAP, AKAP13, INIP, YTHDC1, GNB3, LRRC73, CCDC180,
EFHD2, COL9A1, MORN3, MYBL2, CPNE3, GSTM1, AARD, MOGS, CPA5, HACL1, DNAAF5, ODAD3, ZBTB24, PLEKHA3, SDHB, PHYKPL, EDEM1, JUNB, B3GAT3, RDH5, POLI, CXXC4, ZFP36L2, ALKBH2, PHF5A,
TONSL, ARID3A, SNRPD3, TAS2R41, CCL3L3, VIPR2, DRC2, MIA, TECPR2, XKR5, USP43, PILRA, JAK2, POLR1D, OR5AR1, LCOR, CCDC116, TGM5, CAMKK2, SHANK3, CNNM1, VASN, TMCO6, UMOD, CEBPG,
SERPINB2, NUF2, GNAI3, NRG4, WLS, CFAP58, ENY2, CREB3, SMIM5, PLEKHM1, BHMT2, PGAP3, WDR46, TSSK4, PRSS35, RIBC2, SPRTN, ALDH1B1, DNAJA4, ZNF3, CCDC134, STON1, HOXB3, RNF121, SERPINA5,
MGARP, IL6R, TBC1D10C, VCPKMT, TOR2A, UQCR10, PKNOX1
